# Occlusive vascular disease

Organism: Homo sapiens
Source: DisGeNET, all sources
Class: Disease or Syndrome

Score below 0.1, mostly text-mined (7):
MTHFR, ACTA2, EMD, GCY, ITGB3, MYC, TRPC1

UMLS: C0750145
